MP:0005455 increased susceptibility to weight gain
Mus musculus, Enrichr library MGI Mammalian Phenotype 2017

Set type: genes associated with a phenotype

Genes (29):
- a (nonagouti)
- Adipor1 (adiponectin receptor 1)
- Adrb3 (adrenergic receptor, beta 3)
- Alms1 (ALMS1, centrosome and basal body associated)
- Apoe (apolipoprotein E)
- Atxn2 (ataxin 2)
- Ccar2 (cell cycle activator and apoptosis regulator 2)
- Ccdc80 (coiled-coil domain containing 80)
- Celf4 (CUGBP, Elav-like family member 4)
- Cpt1c (carnitine palmitoyltransferase 1c)
- Cyp19a1 (cytochrome P450, family 19, subfamily a, polypeptide 1)
- Cyp2c23 (cytochrome P450, family 2, subfamily c, polypeptide 23)
- Drd3 (dopamine receptor D3)
- Hdc (histidine decarboxylase)
- Kdm3a (lysine (K)-specific demethylase 3A)
- Ldlr (low density lipoprotein receptor)
- Lepr (leptin receptor)
- Mc4r (melanocortin 4 receptor)
- Mgat4a (mannoside acetylglucosaminyltransferase 4, isoenzyme A)
- Nos3 (nitric oxide synthase 3, endothelial cell)
- Phb2 (prohibitin 2)
- Ppargc1a (peroxisome proliferative activated receptor, gamma, coactivator 1 alpha)
- Pyy (peptide YY)
- Sat1 (spermidine/spermine N1-acetyl transferase 1)
- Selenom (selenoprotein M)
- Sim1 (single-minded family bHLH transcription factor 1)
- Trp53inp1 (transformation related protein 53 inducible nuclear protein 1)
- Zc3h4 (zinc finger CCCH-type containing 4)
- Zmpste24 (zinc metallopeptidase, STE24)
